Organism: Homo sapiens
Source: miEAA, miRTarBase mature

microRNAs (1):
hsa-miR-375-3p

microRNA set: CHGB
